Organism: Danio rerio
Source: Alliance of Genome Resources disease annotations
Evidence codes: IEA electronic annotation

Associated genes (1):
- plk4 (polo-like kinase 4 (Drosophila)): implicated via orthology, IEA based on PLK4 (Hsa)

Disease: microcephaly and chorioretinopathy 2
A syndrome that is characterized by delayed psychomotor development, visual impairment, and short stature and has material basis in homozygous mutation in the PLK4 gene.
Identifier: DOID:0080106
Synonyms: MCCRP2; Microcephaly and Chorioretinopathy, Autosomal Recessive, 2
Parent terms: is a autosomal recessive disease; is a Microcephaly and Chorioretinopathy
